Organism: Candida parapsilosis CDC317
Source: Gene Ontology annotations
Aspect: cellular component
Evidence codes: IEA electronic annotation

Genes annotated directly (1):
- VMA10 (H(+)-transporting V1 sector ATPase subunit G): part of, IEA

Further genes annotated to more specific terms (2):
STV1, VMA13

GO term: vacuolar proton-transporting V-type ATPase complex
A proton-transporting two-sector ATPase complex found in the vacuolar membrane, where it acts as a proton pump to mediate acidification of the vacuolar lumen.
Identifier: GO:0016471
Synonyms: vacuolar hydrogen-translocating V-type ATPase complex
Parent terms: is a proton-transporting V-type ATPase complex; part of vacuolar membrane
Child terms with annotated genes: vacuolar proton-transporting V-type ATPase, V0 domain (1); vacuolar proton-transporting V-type ATPase, V1 domain (1)
